Organism: Homo sapiens
Source: CellMarker 2.0
Tissue: Esophagus
Condition: normal

Marker genes (3):
- KRT5 (keratin 5): experiment (PMID 34385390)
- CKAP4 (cytoskeleton associated protein 4): experiment (PMID 34385390)
- KRT7 (keratin 7): experiment (PMID 34385390)

Cell type: Transitional basal progenitor cell, Esophagus
Papers: Molecular phenotyping reveals the identity of Barrett's esophagus and its malignant transition. Science (New York, N.Y.) 2021 (PMID 34385390)
